Ferroptosis drivers, FerrDb: gene and evidence
Organism: Homo sapiens

PDGFRA: Oncogenic RTKs promote ferroptosis via c-Myc mediated upregulation of ACSL4 [PDGFRA promotes c-Myc, c-Myc promotes ACSL4, ACSL4 promotes Ferroptosis; validated; PMID 39604370]
PDGFRB: Oncogenic RTKs promote ferroptosis via c-Myc mediated upregulation of ACSL4 [PDGFRB promotes c-Myc, c-Myc promotes ACSL4, ACSL4 promotes Ferroptosis; validated; PMID 39604370]
SRXN1: In HT-22 cells, inhibiting SRXN1 gene expression suppresses ferroptosis by modulating HO-1 and autophagy pathways [SRXN1 promotes HO-1, HO-1 promotes Ferroptosis; validated; PMID 39159887]
PDCD4: Knockdown of PDCD4 Inhibited Ferroptosis in OGD-Treated Neurons In Vitro [PDCD4 promotes Ferroptosis; validated; PMID 39052186]
PWAR1: Inhibition of PAR1 prevented ferroptosis after sciatic nerve crush injury [PWAR1 promotes ACSL4, ACSL4 promotes Ferroptosis; validated; PMID 39542339]
circCDR1as: Molecular biology assays demonstrated that diminished circCDR1as expression hindered the onset of ferroptosis in response to PM2.5 exposure [circCDR1as promotes IGF2BP2, IGF2BP2 promotes Ferroptosis; validated; PMID 39117210]
MYSM1: Furthermore, MYSM1 exacerbated DOX-induced cardiotoxicity by enhancing ferroptosis [MYSM1 promotes TRIM21, TRIM21 promotes Ferroptosis; validated; PMID 39695708]
HIF-2α: Hepatocyte HIF-2α aggravates NAFLD by inducing ferroptosis through increasing extracellular iron [HIF-2α inhibits (PI3K/AKT), (PI3K/AKT) inhibits Ferroptosis; validated; PMID 39679942]
GFI1: Knockdown of Gfi1 increases BMSCs exosomal miR-150-3p to inhibit osteoblast ferroptosis in steroid-induced osteonecrosis of the femoral head through BTRC/Nrf2 axis [GFI1 inhibits miR-150-3p, miR-150-3p inhibits Ferroptosis; validated; PMID 39675999]
MALAT1: LncRNA MALAT1 promotes Erastin-induced ferroptosis in the HBV-infected diffuse large B-cell lymphoma [MALAT1 inhibits SLC7A11, SLC7A11 inhibits Ferroptosis; validated; PMID 39532842] MALAT1 level was significantly elevated in both in vivo and in vitro septic AKI models, of which knockdown impeded ferroptosis to alleviate septic AKI [MALAT1 promotes FUS, FUS promotes ACSF2, ACSF2 promotes Ferroptosis; validated; PMID 39390627]
DENR: Transfection of Drp1 re-sensitizes the cells towards erastin and RSL3 mediated ferroptosis [DENR promotes Ferroptosis; validated; PMID 39191736]
FENDRR: Blocking METTL3-mediated lncRNA FENDRR silence reverses cisplatin resistance of lung adenocarcinoma through activating TFRC-mediated ferroptosis pathway [FENDRR promotes Ferroptosis; validated; PMID 39627631]
CIAO2B: Hence, FAM96B promoted the ferroptosis of PDLSCs [CIAO2B inhibits GPX4, GPX4 inhibits Ferroptosis; validated; PMID 39696611]
CYP2E1: The current study demonstrated that the high expression of CYP2E1 could mediate DON-induced ferroptosis in hepatocytes [CYP2E1 promotes Ferroptosis; validated; PMID 39147090]
NAMPT: Inhibition of ethanol-induced eNAMPT secretion from BAT attenuates liver injury and ferroptosis [NAMPT promotes Ferroptosis; validated; PMID 39059204]
GADD45A: Deletion of GADD45A enhances leukemia-initiating activity and therapy resistance by suppressing iron and ROS accumulation and ferroptosis [GADD45A promotes Ferroptosis; validated; PMID 38579286]
MIR12294: Notably, we identified that inhibition of mitomiR-2954 level effectively mitigated Cu-exposure-resulted mitochondrial Fe2+ accumulation and mitochondrial lipid peroxidation and prevented the development of mitochondrial-dependent ferroptosis [MIR12294 inhibits CISD1, CISD1 inhibits Ferroptosis; validated; PMID 38965774]
SENP3: SENP3 promotes the ferroptosis of M2 macrophages [SENP3 inhibits FSP1, FSP1 inhibits Ferroptosis; validated; PMID 39025016]
FER1L4: FER1L4 silencing alleviated the inhibitory effect of RBM15 knockdown on DDP resistance in LC cells by inhibiting ferroptosis [FER1L4 promotes Ferroptosis; validated; PMID 39039611]
RBBP6: Knockdown of Rbbp6 inhibited ferroptosis in HG-induced GC-1 spg cells [RBBP6 inhibits Bmal1, Bmal1 inhibits Ferroptosis; validated; PMID 39067746]
ABCC2: ABCC2 induces metabolic vulnerability and cellular ferroptosis via enhanced glutathione efflux in gastric cancer [ABCC2 promotes Ferroptosis; validated; PMID 39095325]
AR: Together, these findings suggest that AR deficiency crucially inhibits ferroptosis, promoting BPH via the TUG1/miR-188-3p/GPX4 signaling axis, and making ferroptosis induction a promising therapeutic strategy for BPH patients with AR deficiency [AR inhibits TUG1, TUG1 promotes GPX4, GPX4 inhibits Ferroptosis; validated; PMID 39121689]
OPA1: OPA1 promotes ferroptosis by augmenting mitochondrial ROS and suppressing an integrated stress response [OPA1 inhibits xCT, xCT promotes GPx4, GPx4 inhibits Ferroptosis; validated; PMID 39142278]
PLIN4: Plin4 exacerbates cadmium-decreased testosterone level via inducing ferroptosis in testicular Leydig cells [PLIN4 promotes Ferroptosis; validated; PMID 39173539]
TCP1: TCP1 promotes RSL3-induced ferroptosis in GCB DLBCL cells [TCP1 promotes ACSL4, ACSL4 promotes Ferroptosis; validated; PMID 39174525]
